Set: MLF1
Species: Homo sapiens
Database: Harmonizome dataset MSigDB Cancer Gene Co-expression Modules
Description: myeloid leukemia factor 1. This gene encodes an oncoprotein which is thought to play a role in the phenotypic determination of hemopoetic cells. Translocations between this gene and nucleophosmin have been associated with myelodysplastic syndrome and acute myeloid leukemia. Multiple transcript variants encoding different isoforms have been found for this gene. [provided by RefSeq, Sep 2010] (NCBI Entrez Gene Database, 4291)
Link: http://www.broadinstitute.org/gsea/msigdb/cards/GNF2_MLF1
Set type: co-expressed gene
Association: gene-gene associations by co-expression of genes across collections of microarray samples
Measurement: gene expression by microarray or RNA-seq

Genes (87):
- ACR (acrosin)
- ACRV1 (acrosomal vesicle protein 1)
- ACSBG2 (acyl-CoA synthetase bubblegum family member 2)
- ACTL7A (actin like 7A)
- ACTL7B (actin like 7B)
- ADAM2 (ADAM metallopeptidase domain 2)
- ADAM29 (ADAM metallopeptidase domain 29)
- AKAP3 (A-kinase anchoring protein 3)
- AKAP4 (A-kinase anchoring protein 4)
- ANKRD7 (ankyrin repeat domain 7)
- APH1B (aph-1B gamma-secretase subunit)
- BRDT (bromodomain testis associated)
- CABYR (calcium binding tyrosine phosphorylation regulated)
- CCDC70 (coiled-coil domain containing 70)
- CCIN (calicin)
- CCNA1 (cyclin A1)
- CCT6B (chaperonin containing TCP1 subunit 6B)
- CEP112 (centrosomal protein 112)
- CLPB (ClpB family mitochondrial disaggregase)
- CRISP2 (cysteine rich secretory protein 2)
- CSPG4 (chondroitin sulfate proteoglycan 4)
- CYLC2 (cylicin 2)
- DDX25 (DEAD-box helicase 25)
- DDX4 (DEAD-box helicase 4)
- DKKL1 (dickkopf like acrosomal protein 1)
- DNALI1 (dynein axonemal light intermediate chain 1)
- DPEP3 (dipeptidase 3)
- FNDC8 (fibronectin type III domain containing 8)
- FSCN3 (fascin actin-bundling protein 3)
- GAPDHS (glyceraldehyde-3-phosphate dehydrogenase, spermatogenic)
- GID4 (GID complex subunit 4 homolog)
- GK2 (glycerol kinase 2)
- GRK4 (G protein-coupled receptor kinase 4)
- GSG1 (germ cell associated 1)
- GSTM3 (glutathione S-transferase mu 3)
- H2AP (H2A.P histone)
- HSPA1L (heat shock protein family A (Hsp70) member 1 like)
- HSPA4L (heat shock protein family A (Hsp70) member 4 like)
- IFT122 (intraflagellar transport 122)
- IFT88 (intraflagellar transport 88)
- IL13RA2 (interleukin 13 receptor subunit alpha 2)
- IQCE (IQ motif containing E)
- IZUMO4 (IZUMO family member 4)
- KCNK4 (potassium two pore domain channel subfamily K member 4)
- KDM4D (lysine demethylase 4D)
- LDHC (lactate dehydrogenase C)
- LOC81691
- LRRC36 (leucine rich repeat containing 36)
- MLF1 (myeloid leukemia factor 1)
- MROH7 (maestro heat like repeat family member 7)
- MS4A5 (membrane spanning 4-domains A5)
- NME5 (NME/NM23 family member 5)
- OAZ3 (ornithine decarboxylase antizyme 3)
- ODF1 (outer dense fiber of sperm tails 1)
- ODF2 (outer dense fiber of sperm tails 2)
- PDHA2 (pyruvate dehydrogenase E1 subunit alpha 2)
- PGK2 (phosphoglycerate kinase 2)
- PHF7 (PHD finger protein 7)
- PIAS2 (protein inhibitor of activated STAT 2)
- PLAAT1 (phospholipase A and acyltransferase 1)
- POM121L9P (POM121 transmembrane nucleoporin like 9, pseudogene)
- PRM1 (protamine 1)
- PRM2 (protamine 2)
- RBMXL2 (RBMX like 2)
- RIBC2 (RIB43A domain with coiled-coils 2)
- ROPN1 (rhophilin associated tail protein 1)
- SHCBP1L (SHC binding and spindle associated 1 like)
- SLC6A16 (solute carrier family 6 member 16)
- SOX5 (SRY-box transcription factor 5)
- SPA17 (sperm autoantigenic protein 17)
- SPACA9 (sperm acrosome associated 9)
- SPAG6 (sperm associated antigen 6)
- SPATA6 (spermatogenesis associated 6)
- TCFL5 (transcription factor like 5)
- TCP11 (t-complex 11)
- TEX14 (testis expressed 14, intercellular bridge forming factor)
- TNP1 (transition protein 1)
- TPTE (transmembrane phosphatase with tensin homology)
- TRIM13 (tripartite motif containing 13)
- TSSK2 (testis specific serine kinase 2)
- TUBA3C (tubulin alpha 3c)
- UBQLN3 (ubiquilin 3)
- YBX2 (Y-box binding protein 2)
- ZC2HC1C (zinc finger C2HC-type containing 1C)
- ZC3H14 (zinc finger CCCH-type containing 14)
- ZNF473 (zinc finger protein 473)
- ZPBP (zona pellucida binding protein)
